# T-cell prolymphocytic leukemia

Organism: Xenopus laevis
Source: Alliance of Genome Resources disease annotations
Evidence codes: IEA electronic annotation

A prolymphocytic leukemia that is characterized by the proliferation of small to medium sized prolymphocytes with a mature T-cell phenotype, involving the blood, bone marrow, lymph nodes, liver, spleen, and skin.

Associated genes (1):
- jak3.L (Janus kinase 3 (a protein tyrosine kinase, leukocyte) L homeolog): implicated via orthology, IEA based on JAK3 (Hsa)

Identifier: DOID:0081042
Synonyms: chronic T-lymphocytic leukemia; Prolymphocytic leukemia, T-cell type; T-cell chronic leukemia; T-cell chronic lymphocytic leukemia; T-Cell Prolymphocytic Leukemias; T-Cell Prolymphocytic Leukemia, Somatic
Parent terms: is a prolymphocytic leukemia; is a T-cell acute lymphoblastic leukemia
